Six1 (SIX homeobox 1)
Rattus norvegicus, TransmiR v3, literature

Activated microRNAs (1):
- rno-mir-25: H9c2, ChIP, Luciferase reporter assay; PMID 30771307
